Set: positive regulation of glycogen biosynthetic process
Species: Homo sapiens
Database: Harmonizome dataset GO Biological Process Annotations 2025
Description: Any process that activates or increases the frequency, rate or extent of the chemical reactions and pathways resulting in the formation of glycogen. (Gene Ontology, GO_0045725)
Link: http://amigo.geneontology.org/amigo/term/GO:0045725
Set type: biological process
Association: gene-biological process associations from curated gene annotations
Measurement: association by literature curation

Genes (14):
- AKT1 (AKT serine/threonine kinase 1)
- AKT2 (AKT serine/threonine kinase 2)
- DYRK2 (dual specificity tyrosine phosphorylation regulated kinase 2)
- EPM2AIP1 (EPM2A interacting protein 1)
- IGF1 (insulin like growth factor 1)
- IGF2 (insulin like growth factor 2)
- INS (insulin)
- INSR (insulin receptor)
- IRS1 (insulin receptor substrate 1)
- IRS2 (insulin receptor substrate 2)
- MAP4K2 (mitogen-activated protein kinase kinase kinase kinase 2)
- PPP1R3E (protein phosphatase 1 regulatory subunit 3E)
- PTRH2 (peptidyl-tRNA hydrolase 2)
- SORBS1 (sorbin and SH3 domain containing 1)
